Organism: Homo sapiens
Source: Biocyc, Enrichment Map gene sets

Genes (11):
- NT5E (5'-nucleotidase ecto)
- PNP (purine nucleoside phosphorylase)
- ADA (adenosine deaminase)
- NT5C3A (5'-nucleotidase, cytosolic IIIA)
- NT5C2 (5'-nucleotidase, cytosolic II)
- GDA (guanine deaminase)
- IMPDH2 (inosine monophosphate dehydrogenase 2)
- IMPDH1 (inosine monophosphate dehydrogenase 1)
- XDH (xanthine dehydrogenase)
- NT5C1B (5'-nucleotidase, cytosolic IB)
- NT5C1A (5'-nucleotidase, cytosolic IA)

Pathway: purine nucleotides degradation
Identifier: PWY-6353
